Organism: Homo sapiens
Source: Gene Ontology annotations
Aspect: molecular function
Evidence codes: IBA biological aspect of ancestor; IDA direct assay; IEA electronic annotation; IPI physical interaction; TAS traceable author statement

Genes annotated directly (11):
- IKBKG (inhibitor of nuclear factor kappa B kinase regulatory subunit gamma): enables, IPI with TFRC (occurs in epithelial cell) PMID:23016877
- HFE (homeostatic iron regulator): enables, IPI with TFR2 PMID:18353247; IPI with TFR2 PMID:22728873; IPI with TFRC PMID:9465039; IPI with TFRC PMID:9546397; 3 more
- CHUK (component of inhibitor of nuclear factor kappa B kinase complex): enables, IPI with TFRC (occurs in epithelial cell) PMID:23016877; IEA
- SNX1 (sorting nexin 1): enables, IDA PMID:9819414; IEA
- TF: enables, IPI with TFRC PMID:18353247; IPI with TFR2 PMID:18353247; IPI with TFRC PMID:29388418; IPI with TFR2 PMID:29388418; 2 more
- HJV (hemojuvelin BMP co-receptor): enables, IPI with TFR2 PMID:22728873
- CD81 (CD81 molecule): enables, IPI with TFR2 PMID:25635054
- SNX2 (sorting nexin 2): enables, IDA PMID:9819414; IEA
- IKBKB (inhibitor of nuclear factor kappa B kinase subunit beta): enables, IPI with TFRC (occurs in epithelial cell) PMID:23016877; IEA
- SNX4 (sorting nexin 4): enables, IDA PMID:9819414
- RGMA (repulsive guidance molecule BMP co-receptor a): enables, IPI with TFR2 PMID:22728873

GO term: transferrin receptor binding
Binding to a transferrin receptor.
Identifier: GO:1990459
Parent terms: is a signaling receptor binding
